# fentanyl

Organism: Homo sapiens
Source: DSigDB
Evidence: approved drug, PubChem bioassay activity

Targets (4):
- AR (androgen receptor): Potency 21.1317 uM; Ratio Potency (uM) 22.1476 uM; Potency 23.9145 uM
- MAOA (monoamine oxidase A): Ki 5.462 uM
- MAOB (monoamine oxidase B): Ki 5.462 uM
- OPRM1 (opioid receptor mu 1): Ki 0.0029 uM
